hamartoma
Homo sapiens, Rat Genome Database disease ontology annotations

A benign neoplasm characterized by disorganized tissue formed by a mixture of cells native to a particular anatomical location.

Identifier: DOID:3462
Synonyms: hamartomas; hamartomatous polyp
Parent terms: is a benign neoplasm
Child terms with annotated genes: hamartoma syndrome (20); congenital heart defects, hamartomas of tongue, and polysyndactyly (1); multiple benign circumferential skin creases on limbs (2); smooth muscle hamartoma (1); Pallister-Hall-like Syndrome (2); Pallister-Hall syndrome (2)
Evidence codes: EXP inferred from experiment; IAGP association of genotype and phenotype; IEP expression pattern

Genes annotated directly (10):
- ATM (ATM serine/threonine kinase): IAGP from ClinVar PMID:11606401
- CYP1A1 (cytochrome P450 family 1 subfamily A member 1): EXP from CTD PMID:21998131
- BMPR1A (bone morphogenetic protein receptor type 1A): IAGP PMID:11536076
- TSC2 (TSC complex subunit 2): IAGP from ClinVar PMID:10205261; IAGP from ClinVar PMID:25741868
- NF2 (NF2, moesin-ezrin-radixin like (MERLIN) tumor suppressor): IAGP from ClinVar PMID:25741868
- FLCN (folliculin): EXP from CTD PMID:12204536
- C2CD3 (C2 domain containing 3 centriole elongation regulator): IAGP from ClinVar PMID:25741868
- HMGA2 (high mobility group AT-hook 2): IAGP PMID:8954805
- FGFR3 (fibroblast growth factor receptor 3): IAGP from ClinVar PMID:10053006
- MIF (macrophage migration inhibitory factor): IEP PMID:18074864

Further genes annotated to more specific terms (26):
GLI2 VHL IFNG PIK3CA PI4KA SDHB ACTB SEC23B MAPRE2 PTEN KLLN AKT1 SDHD SMO TGFBR2 WDPCP EGFR TSC1 BMP4 MMP9 GLI3 FLNA FGFR2 ROBO3 EIF4EBP1
TUBB
